Gene list: idiopathic generalized epilepsy
Species: Homo sapiens
Database: Harmonizome dataset DISEASES Text-mining Gene-Disease Association Evidence Scores
Description: An epilepsy syndrome that is characterised by generalised seizures with no apparent cause which arise from many independent foci (multifocal epilepsies) or from epileptic circuits that involve the whole brain. (Human Disease Ontology, DOID_1827)
Set type: disease
Association: gene-disease associations from automated text-mining of biomedical literature
Measurement: association by text-mining

Genes (141):
- SCN1A (sodium voltage-gated channel alpha subunit 1)
- SCN1B (sodium voltage-gated channel beta subunit 1)
- EFHC1 (EF-hand domain containing 1)
- GABRG2 (gamma-aminobutyric acid type A receptor subunit gamma2)
- SCN8A (sodium voltage-gated channel alpha subunit 8)
- SCN3A (sodium voltage-gated channel alpha subunit 3)
- KCNQ3 (potassium voltage-gated channel subfamily Q member 3)
- CLCN2 (chloride voltage-gated channel 2)
- KCNQ2 (potassium voltage-gated channel subfamily Q member 2)
- SCN2A (sodium voltage-gated channel alpha subunit 2)
- JRK (Jrk helix-turn-helix protein)
- ME2 (malic enzyme 2)
- GABRA1 (gamma-aminobutyric acid type A receptor subunit alpha1)
- GABRD (gamma-aminobutyric acid type A receptor subunit delta)
- CACNA1H (calcium voltage-gated channel subunit alpha1 H)
- BRD2 (bromodomain containing 2)
- CACNG3 (calcium voltage-gated channel auxiliary subunit gamma 3)
- SCN4A (sodium voltage-gated channel alpha subunit 4)
- PCDHA8 (protocadherin alpha 8)
- LGI1 (leucine rich glioma inactivated 1)
- EPM2AIP1 (EPM2A interacting protein 1)
- LGI4 (leucine rich repeat LGI family member 4)
- CHRNA4 (cholinergic receptor nicotinic alpha 4 subunit)
- HCN1 (hyperpolarization activated cyclic nucleotide gated potassium channel 1)
- LRRC1 (leucine rich repeat containing 1)
- SCN2B (sodium voltage-gated channel beta subunit 2)
- KCNMB3 (potassium calcium-activated channel subfamily M regulatory beta subunit 3)
- TMEM14A (transmembrane protein 14A)
- CHRNB2 (cholinergic receptor nicotinic beta 2 subunit)
- TAAR5 (trace amine associated receptor 5)
- VRK2 (VRK serine/threonine kinase 2)
- RBFOX1 (RNA binding fox-1 homolog 1)
- HCN2 (hyperpolarization activated cyclic nucleotide gated potassium and sodium channel 2)
- PAQR8 (progestin and adipoQ receptor family member 8)
- GABRB3 (gamma-aminobutyric acid type A receptor subunit beta3)
- FBXO9 (F-box protein 9)
- KCNJ3 (potassium inwardly rectifying channel subfamily J member 3)
- CACNA1A (calcium voltage-gated channel subunit alpha1 A)
- CHRFAM7A (CHRNA7 (exons 5-10) and FAM7A (exons A-E) fusion)
- TRAM2 (translocation associated membrane protein 2)
- GRIK1 (glutamate ionotropic receptor kainate type subunit 1)
- ADGRV1 (adhesion G protein-coupled receptor V1)
- CACNA2D2 (calcium voltage-gated channel auxiliary subunit alpha2delta 2)
- MTMR7 (myotubularin related protein 7)
- DRC5 (dynein regulatory complex subunit 5)
- KCNJ10 (potassium inwardly rectifying channel subfamily J member 10)
- CHRNA7 (cholinergic receptor nicotinic alpha 7 subunit)
- PTPRB (protein tyrosine phosphatase receptor type B)
- MTMR9 (myotubularin related protein 9)
- EFHC2 (EF-hand domain containing 2)
- STX7 (syntaxin 7)
- NFASC (neurofascin)
- HLA-F (major histocompatibility complex, class I, F)
- HCG4P11 (HLA complex group 4 pseudogene 11)
- SLC12A6 (solute carrier family 12 member 6)
- ATP6V1B2 (ATPase H+ transporting V1 subunit B2)
- CLASP2 (cytoplasmic linker associated protein 2)
- SGCZ (sarcoglycan zeta)
- SLC6A13 (solute carrier family 6 member 13)
- GABBR1 (gamma-aminobutyric acid type B receptor subunit 1)
- TRAK1 (trafficking kinesin protein 1)
- SLC4A3 (solute carrier family 4 member 3)
- PDCD6IP (programmed cell death 6 interacting protein)
- PRRT2 (proline rich transmembrane protein 2)
- SLC2A1 (solute carrier family 2 member 1)
- PTPRZ1 (protein tyrosine phosphatase receptor type Z1)
- PCDH7 (protocadherin 7)
- KCNT1 (potassium sodium-activated channel subfamily T member 1)
- SYT11 (synaptotagmin 11)
- KCNJ9 (potassium inwardly rectifying channel subfamily J member 9)
- GABRA6 (gamma-aminobutyric acid type A receptor subunit alpha6)
- KCNJ6 (potassium inwardly rectifying channel subfamily J member 6)
- SCN4B (sodium voltage-gated channel beta subunit 4)
- GABRG3 (gamma-aminobutyric acid type A receptor subunit gamma3)
- SCN3B (sodium voltage-gated channel beta subunit 3)
- ACP1 (acid phosphatase 1)
- FLII (FLII actin remodeling protein)
- NFU1 (NFU1 iron-sulfur cluster scaffold)
- NRXN1 (neurexin 1)
- WTAP (WT1 associated protein)
- TK2 (thymidine kinase 2)
- CHRNA6 (cholinergic receptor nicotinic alpha 6 subunit)
- ELOVL5 (ELOVL fatty acid elongase 5)
- DNER (delta/notch like EGF repeat containing)
- PARD3 (par-3 family cell polarity regulator)
- ALDH5A1 (aldehyde dehydrogenase 5 family member A1)
- CHRNB3 (cholinergic receptor nicotinic beta 3 subunit)
- PNPO (pyridoxamine 5'-phosphate oxidase)
- CENPB (centromere protein B)
- KCNQ5 (potassium voltage-gated channel subfamily Q member 5)
- ATP1A2 (ATPase Na+/K+ transporting subunit alpha 2)
- OPRM1 (opioid receptor mu 1)
- GRM8 (glutamate metabotropic receptor 8)
- SYN2 (synapsin II)
- GRM7 (glutamate metabotropic receptor 7)
- PCDH19 (protocadherin 19)
- EPM2A (EPM2A glucan phosphatase, laforin)
- GABRA5 (gamma-aminobutyric acid type A receptor subunit alpha5)
- GAD2 (glutamate decarboxylase 2)
- PFKL (phosphofructokinase, liver type)
- NIPA1 (NIPA magnesium transporter 1)
- TFAP2B (transcription factor AP-2 beta)
- SYN3 (synapsin III)
- IMPDH2 (inosine monophosphate dehydrogenase 2)
- CTNNA3 (catenin alpha 3)
- PCDH11Y (protocadherin 11 Y-linked)
- GJD2 (gap junction protein delta 2)
- GPHN (gephyrin)
- KCNQ4 (potassium voltage-gated channel subfamily Q member 4)
- MCM3 (minichromosome maintenance complex component 3)
- KHDRBS3 (KH RNA binding domain containing, signal transduction associated 3)
- PCDH11X (protocadherin 11 X-linked)
- WASF3 (WASP family member 3)
- ARX (aristaless related homeobox)
- GRM4 (glutamate metabotropic receptor 4)
- SCN9A (sodium voltage-gated channel alpha subunit 9)
- ANKH (ANKH inorganic pyrophosphate transport regulator)
- CACNA1G (calcium voltage-gated channel subunit alpha1 G)
- SLC45A2 (solute carrier family 45 member 2)
- GRIA4 (glutamate ionotropic receptor AMPA type subunit 4)
- COL6A2 (collagen type VI alpha 2 chain)
- RGMA (repulsive guidance molecule BMP co-receptor a)
- APTX (aprataxin)
- IMPDH1 (inosine monophosphate dehydrogenase 1)
- DCLK3 (doublecortin like kinase 3)
- GRIA2 (glutamate ionotropic receptor AMPA type subunit 2)
- KCNJ13 (potassium inwardly rectifying channel subfamily J member 13)
- KCNA1 (potassium voltage-gated channel subfamily A member 1)
- FANCL (FA complementation group L)
- WARS1 (tryptophanyl-tRNA synthetase 1)
- KCNJ11 (potassium inwardly rectifying channel subfamily J member 11)
- CAV2 (caveolin 2)
- PKHD1 (PKHD1 ciliary IPT domain containing fibrocystin/polyductin)
- SHMT1 (serine hydroxymethyltransferase 1)
- HRAS (HRas proto-oncogene, GTPase)
- SARS1 (seryl-tRNA synthetase 1)
- F13A1 (coagulation factor XIII A chain)
- FOXG1 (forkhead box G1)
- CBS (cystathionine beta-synthase)
- TNC (tenascin C)
- FBXO17 (F-box protein 17)
